microRNA set: neuromuscular process controlling balance (GO:0050885)
Species: Mus musculus
Database: miEAA, GO Annotations indirect mature

microRNAs (142):
- mmu-let-7a-5p
- mmu-let-7b-5p
- mmu-let-7c-5p
- mmu-let-7d-5p
- mmu-let-7e-5p
- mmu-let-7f-5p
- mmu-let-7g-5p
- mmu-let-7i-5p
- mmu-miR-105
- mmu-miR-106a-5p
- mmu-miR-10a-5p
- mmu-miR-10b-5p
- mmu-miR-1192
- mmu-miR-1195
- mmu-miR-1199-5p
- mmu-miR-122-5p
- mmu-miR-124-3p
- mmu-miR-125a-3p
- mmu-miR-128-3p
- mmu-miR-129-1-3p
- mmu-miR-129-2-3p
- mmu-miR-129-5p
- mmu-miR-135a-5p
- mmu-miR-136-5p
- mmu-miR-141-3p
- mmu-miR-149-5p
- mmu-miR-150-5p
- mmu-miR-155-5p
- mmu-miR-15a-5p
- mmu-miR-15b-5p
- mmu-miR-16-5p
- mmu-miR-17-5p
- mmu-miR-181a-5p
- mmu-miR-182-5p
- mmu-miR-185-5p
- mmu-miR-1894-3p
- mmu-miR-1897-5p
- mmu-miR-1907
- mmu-miR-190a-5p
- mmu-miR-1947-5p
- mmu-miR-195a-5p
- mmu-miR-1961
- mmu-miR-199a-3p
- mmu-miR-199a-5p
- mmu-miR-19b-3p
- mmu-miR-200a-3p
- mmu-miR-200b-3p
- mmu-miR-204-5p
- mmu-miR-20a-5p
- mmu-miR-211-5p
- mmu-miR-214-3p
- mmu-miR-216a-5p
- mmu-miR-223-3p
- mmu-miR-23a-3p
- mmu-miR-24-3p
- mmu-miR-26a-5p
- mmu-miR-291a-3p
- mmu-miR-294-3p
- mmu-miR-295-3p
- mmu-miR-297a-5p
- mmu-miR-297b-5p
- mmu-miR-297c-5p
- mmu-miR-298-5p
- mmu-miR-301b-3p
- mmu-miR-302a-3p
- mmu-miR-302b-3p
- mmu-miR-302d-3p
- mmu-miR-3057-5p
- mmu-miR-3059-5p
- mmu-miR-3064-3p
- mmu-miR-3064-5p
- mmu-miR-3065-5p
- mmu-miR-3073a-5p
- mmu-miR-3074-1-3p
- mmu-miR-3075-5p
- mmu-miR-3085-3p
- mmu-miR-3089-5p
- mmu-miR-30e-5p
- mmu-miR-3109-3p
- mmu-miR-3110-5p
- mmu-miR-322-5p
- mmu-miR-324-3p
- mmu-miR-339-5p
- mmu-miR-340-5p
- mmu-miR-344d-3p
- mmu-miR-344e-3p
- mmu-miR-3473a
- mmu-miR-3473c
- mmu-miR-3473d
- mmu-miR-34b-5p
- mmu-miR-362-5p
- mmu-miR-369-3p
- mmu-miR-374b-5p
- mmu-miR-377-3p
- mmu-miR-3971
- mmu-miR-410-3p
- mmu-miR-425-5p
- mmu-miR-433-3p
- mmu-miR-451a
- mmu-miR-466a-3p
- mmu-miR-466d-3p
- mmu-miR-466f-3p
- mmu-miR-466q
- mmu-miR-467f
- mmu-miR-470-5p
- mmu-miR-495-3p
- mmu-miR-497a-5p
- mmu-miR-501-5p
- mmu-miR-503-5p
- mmu-miR-5101
- mmu-miR-511-3p
- mmu-miR-5119
- mmu-miR-5125
- mmu-miR-5127
- mmu-miR-5135
- mmu-miR-541-5p
- mmu-miR-546
- mmu-miR-547-3p
- mmu-miR-590-3p
- mmu-miR-592-5p
- mmu-miR-665-3p
- mmu-miR-668-3p
- mmu-miR-669b-5p
- mmu-miR-669c-3p
- mmu-miR-669n
- mmu-miR-674-5p
- mmu-miR-686
- mmu-miR-687
- mmu-miR-6902-3p
- mmu-miR-6908-3p
- mmu-miR-703
- mmu-miR-706
- mmu-miR-709
- mmu-miR-712-5p
- mmu-miR-741-3p
- mmu-miR-758-3p
- mmu-miR-7b-5p
- mmu-miR-804
- mmu-miR-882
- mmu-miR-9-5p
- mmu-miR-96-5p
- mmu-miR-98-5p
